enlarged pharyngeal arch
Mus musculus, Mouse Genome Informatics, Mammalian Phenotype annotations of single-gene genotypes

increased size of one or more of the transient structures of the embryo that develop into regions of the head, neck and ears

Identifier: MP:0030312
Synonyms: enlarged branchial arch; increased branchial arch size; increased pharyngeal arch size
Parent terms: is a abnormal pharyngeal arch morphology
Child terms with annotated genes: enlarged first pharyngeal arch (2)

Genes whose perturbation gives this phenotype (1):
- Ift122 (intraflagellar transport 122): Ift122<sopb>/Ift122<sopb> PMID:21209331

Further genes annotated to more specific terms (2):
- Gli3 (GLI-Kruppel family member GLI3)
- Slc8a1 (solute carrier family 8 (sodium/calcium exchanger), member 1)
